Cell type: Endothelial Cell, kidney
Species: Homo sapiens
Database: Human Reference Atlas ASCT+B tables
Located in: Endothelium (non glomerular)
Organ: kidney
References: PMID:31249312, PMCID:PMC6597610; https://doi.org/10.1038/s41467-019-10861-2; https://doi.org/10.1172/jci.insight.133267

Gene markers (3):
EMCN, FLT1, PECAM1

Protein markers (1):
- PECAM1 (platelet and endothelial cell adhesion molecule 1)
